Organism: Homo sapiens
Source: UniBind robust binding sites (part 4 of 5)
Method: ChIP-seq peaks with a well-placed motif match, within 1000 bases of a transcription start site; from most of the collection's experiments

Genes with a site, most supported first, continued:
LOC105375888, ENSG00000253173, TRAM1, LACTB2-AS1, ENSG00000253784, IL7, ENSG00000285744, LOC124901966, CHMP4C, LRRCC1, NBN, LOC124906712, ENSG00000254182, LOC105375635, TRIQK, AC084346.1, INTS8, PLEKHF2, SDC2, CPQ, POP1, RIDA, RPL19P14, ENSG00000253666, RNU6-1092P,
AC027373.1, KLF10, RIMS2, ENSG00000253997, OXR1, KCNV1, ENSG00000253434, MAL2, ENPP2, AC091563.1, SACK1A, FER1L6-AS1, AC100871.2, TMEM65, TYW2, NSMCE2, WASHC5, ENSG00000253111, ENSG00000254255, TMEM71, MIR7848, NDRG1, ENSG00000289405, AC083843.2, LINC02055,
SLC52A2, VPS28, GLIS3, CDC37L1, CDC37L1-DT, JAK2, KDM4C, ENSG00000288876, TTC39B, AL591222.1, KLHL9, CDKN2A, CDKN2B-AS1, AL449423.1, AL157937.1, TUSC1, DNAJA1, B4GALT1-AS1, UBE2R2, UBE2R2-AS1, DCAF12, ENSG00000279336, LOC100420114, VCP, GBA2,
RGP1, AL133410.2, HRCT1, GNE, ENSG00000288571, GRHPR, ENSG00000187988, POLR1E, ENSG00000289295, DCAF10, ENSG00000223716, ADGRF5P1, VPS13A, VPS13A-AS1, CEP78, ENSG00000289440, SLC28A3-AS1, SLC28A3, AL390791.1, AL355607.1, ASPN, CDC14B, AL589843.1, TGFBR1, SMC2,
CT70, SHOC1, SNX30-DT, FAM225A, SLC31A2, POLE3, C9orf43, RGS3, TNC, PSMD5, C5, CNTRL, LHX6, OR1J1, NEK6, NR6A1, RPL35, RABEPK, AL161731.1, PTRH1, MIR2861, FPGS, ENG, ENSG00000234705, TBC1D13,
PHYHD1, DOLPP1, AL592211.2, MIR6855, ENSG00000288924, PRRC2B, ENSG00000288841, SETX, SPACA9, RNU6ATAC, UBAC1, DNLZ, NOTCH1, NALT1, MIR4674, MAN1B1, MAN1B1-DT, TMEM203, NDOR1, RNF208, CYSRT1, EXD3, NOXA1, ARRDC1, ENSG00000283411,
XG, ARSD, SHROOM2, WWC3, ENSG00000282840, AC079171.1, PIGA, ACE2, RNU5F-7P, SH3KBP1, RPS6KA3, PHEX, CXorf58, APOO, MAGEB2, DMD, LOC100420325, MID1IP1, AF241728.2, ENSG00000289127, KDM6A, ZNF674-AS1, ZNF674, AL591503.1, ARAF,
ENSG00000289890, CFP, UXT, UXT-AS1, ZNF81, SUV39H1, CCDC120, CCNB3, SHROOM4, ENSG00000224556, SPANXN5, TSPYL2, KANTR, TSR2, FAAH2, AL034397.2, RNU6-394P, YIPF6, ENSG00000289038, STARD8, AL158141.1, OGT, PHKA1, ENSG00000223650, RN7SL648P,
UPRT, RTL3, BRWD3, LOC124905202, FAM133A, NAP1L3, MIR548M, CSTF2, DRP2, BTK, RPL36A, RPL36A-HNRNPH2, GPRASP3, ENSG00000224031, MORF4L2, ENSG00000231154, LOC101928335, RNU6-648P, RPL39, LOC107985694, LAMP2, ELF4, AIFM1, AL139234.1, ENSG00000232787,
HS6ST2, PABIR3, RNU6-616P, MAMLD1, NSDHL, CETN2, HCFC1, FAM3A, MTCO3P12, MTATP8P1, MTATP6P1, FAM87B, ENSG00000290784, SAMD11, AL162741.1, AURKAIP1, CCNL2, SSU72, ENSG00000233542, LOC124903824, AL139246.4, ENSG00000227589, AL365330.1, LRRC47, CEP104,
DFFB, LINC01345, ENSG00000233304, KCNAB2, RNF207, ENSG00000226944, ENSG00000237728, RNU1-7P, ENSG00000232912, ENO1, ENO1-AS1, ENSG00000289914, SLC25A33, TMEM201, CENPS, CENPS-CORT, AL139424.1, MTOR, NPPB, MFN2, AL096840.2, MIIP, AADACL3, PDPN, TMEM51,
TMEM51-AS1, FHAD1, HSPB7, RPL22P3, NECAP2, NBPF1, MST1L, ATP13A2, ENSG00000288636, SDHB, AL590644.1, RCC2, ENSG00000290096, ARHGEF10L, ALDH4A1, AL137127.1, AL139254.3, DDOST, HP1BP3, LACTBL1, KDM1A, TEX46, ASAP3, HMGCL, MYOM3,
SYF2, AL031432.4, RHCE, MACO1, STMN1, MIR3917, PAFAH2, CEP85, CRYBG2, ENSG00000289554, GPN2, GPR3, WASF2, ENSG00000231468, GMEB1, YTHDF2, ENSG00000289291, PUM1, SERINC2, AL354919.2, AL136115.2, AL136115.1, TMEM39B, AL445248.1, DCDC2B,
LCK, HDAC1, ZBTB8A, NHSL3, TMEM54, ENSG00000278997, ZSCAN20, GJB5, NCDN, KIAA0319L, CLSPN, AGO1, RHBDL2, HPCAL4, MYCL, ENSG00000290111, ZFP69B-DT, ZNF684, SCMH1, AC093151.8, LOC100418723, ENSG00000287587, ZMYND12, PPCS, YBX1,
ENSG00000285728, P3H1, C1orf50, ENSG00000283580, AC099795.1, CFAP144, TMEM125, AL139289.3, MIR6734, KDM4A, ENSG00000284989, ARTN, RNU5F-1, TMEM69, ENSG00000232467, NSUN4, ENSG00000291138, EFCAB14, ENSG00000226133, RNF11, TTC39A-AS1, TXNDC12, BTF3L4, ENSG00000224680, AL591167.1,
CPT2, CZIB, CZIB-DT, NDC1, ENSG00000225632, TTC22, MIR4422HG, DAB1-AS1, MYSM1, LOC101926907, TM2D1, USP1, AC096543.1, ALG6, AL445205.1, AL357078.2, AK4, PDE4B, DNAI4, ENSG00000289394, AL691520.1, LINC01758, RNU4ATAC8P, RABGGTB, SNORD45C,
AK5, DNAJB4, AC103591.3, ENSG00000233333, LINC01781, LOC101927434, ENSG00000242598, TTLL7, SAMD13, CTBS, ENSG00000284882, MCOLN2, MCOLN3, DDAH1, AC092807.2, ZNHIT6, CLCA4, CLCA4-AS1, HS2ST1, SELENOF, ENSG00000267561, LINC01140, LRRC8C, LRRC8C-DT, ENSG00000271949,
BTBD8, RPAP2, GLMN, GFI1, FNBP1L, ENSG00000224093, LOC124905716, SNX7, ENSG00000280040, SLC35A3, AC118553.1, ENSG00000283761, CDC14A, EXTL2, SLC30A7, AC104506.1, LOC124900440, RNPC3, RNPC3-DT, ENSG00000226822, SLC25A24, ENSG00000280186, EEIG2, PRPF38B, ENSG00000290126,
TAF13, ENSG00000251484, ATXN7L2, AMIGO1, AL158847.1, EPS8L3, LRIF1, AL360270.3, AL356387.1, ENSG00000232240, INKA2, INKA2-AS1, AL354760.1, RHOC, PPM1J, ENSG00000261595, SLC16A1, ENSG00000226419, DCLRE1B, AP4B1, TSPAN2, NGF, SLC22A15, ATP1A1, AL390066.2,
CD58, MAN1A2, TENT5C, TENT5C-DT, TBX15, SEC22B, ENSG00000290999, NBPF26, NOTCH2NLR, RNVU1-19, AC253572.2, H2BP1, AC244453.3, ENSG00000291123, RNVU1-15, RNVU1-26, RNVU1-2A, RNVU1-28, RNVU1-31, POLR3C, RNF115, NUDT17, LIX1L, LOC124904634, RNVU1-8,
BCL9, AC241644.3, GJA5, RNVU1-22, RNVU1-2, MIR6077, NBPF9, LINC00869, LOC124904411, H2BC19P, H2BC21, MTMR11, RPL6P31, PLEKHO1, ANP32E, APH1A, CIART, ENSG00000289041, ENSG00000203804, ENSG00000289457, LOC112268239, ARNT, RPS27AP6, MLLT11, SEMA6C,
ENSG00000289288, PI4KB, AL391069.3, POGZ, AL589765.7, TDRKH, TDRKH-AS1, AL450992.2, S100A11, PRR9, S100A9, SLC27A3, CRTC2, MIR6737, HAX1, PYGO2, ENSG00000271380, SHC1, CKS1B, ADAM15, EFNA4, EFNA4-EFNA3, GBA1LP, DAP3, YY1AP1,
KHDC4, TMEM79, GLMP, TSACC, CCT3, ENSG00000272068, BCAN-AS2, OR6K3, CADM3, OR10J2P, OR10J6P, DUSP23, CFAP45, MIR4259, ENSG00000287040, LINC01133, DCAF8-DT, USF1, ENSG00000289121, PFDN2, NIT1, B4GALT3, MIR5187, MPZ, AL592295.4,
AL592295.5, DDR2, HSD17B7, NUF2, RGS5, POU2F1, ENSG00000272205, ENSG00000229612, AL135926.2, AL031726.2, SELL, LINC01681, FMO4, PRRC2C, ENSG00000227177, PRDX6, DARS2, CENPL, RNU6-307P, MRPS14, ENSG00000289432, SOAT1, STX6, LINC01732, RGS16,
LINC01686, DHX9, ENSG00000287808, C1orf21, C1orf21-DT, ENSG00000228238, ENSG00000223847, GLRX2, B3GALT2, ENSG00000237861, ZNF281, AC104461.1, KIF14, AC103925.1, PHLDA3, CSRP1, ENSG00000223396, NAV1, RNU6-501P, ELF3, ARL8A, RNU6-89P, TMEM183A, ADORA1, ENSG00000234775,
ENSG00000224671, SNRPE, ETNK2, PLEKHA6, CDK18, SLC45A3, RAB29, AC119673.1, SLC26A9, AL713965.1, IL19, C4BPB, ENSG00000274059, CD46, LINC01696, ENSG00000224260, G0S2, TRAF3IP3, ST13P19, NEK2-DT, BATF3, TGFB2, ENSG00000232480, LYPLAL1, LYPLAL1-DT,
ENSG00000228536, EPRS1, BPNT1, RAB3GAP2, MARK1, TAF1A, TAF1A-AS1, MIA3, TLR5, CCDC185, RNU6-1319P, FBXO28, DEGS1, ENSG00000213032, SDE2, ENSG00000289341, ACBD3, ITPKB, JMJD4, LOC105373289, IBA57, OBSCN-AS1, LOC101927401, TRIM11-AS1, AL160004.1,
ABCB10, URB2, TAF5L, SIPA1L2, NTPCR, RPS15P2, AL355472.2, AL160408.4, LINC01132, LNCATV, MTND6P14, ENSG00000229291, ENSG00000235371, FH, ENSG00000272865, ZBTB18, ENSG00000289055, ENSG00000289439, CATSPERE, SMYD3-AS1, RPL7AP82, ZNF670-ZNF695, ZNF670, ZNF669, ENSG00000286747,
OR14K1, OR2L3, OR2M5, SH3BP5L, MIR3124, ZNF692, ZNF692-DT, LARP4B, PFKP, PITRM1-AS1, AL139280.2, LINC02669, KLF6, ENSG00000288755, ENSG00000287023, LOC124900291, TUBAL3, TASOR2, RBM17, PFKFB3-AS1, LINC02649, GATA3, GATA3-AS1, AC025946.1, AC044784.1,
ENSG00000289920, CDC123, NUDT5, RN7SL198P, PHYH, CDNF, HSPA14, MSANTD7, SUV39H2, ENSG00000272853, ENSG00000232739, SLC39A12-AS1, NEBL, ENSG00000231920, MIR1915HG, MIR1915, AL158211.3, ENSG00000279819, OTUD1, AL512603.2, ENSG00000223928, ENSG00000228667, LINC01516, GPR158, ENSG00000290434,
RN7SKP132, LINC02652, ENSG00000289412, EPC1, ENSG00000233825, NRP1, CUL2, AL392046.1, HSD17B7P2, ENSG00000290535, SEPTIN7P9, ZNF33B, LOC105378268, ENSG00000259869, RASGEF1A, ENSG00000285712, ZNF239, ZNF32, ALOX5, ZFAND4, LINC00842, AC245041.2, ERCC6, OGDHL, ENSG00000279863,
ASAH2B, CSTF2T, DKK1, PRKG1-AS1, ENSG00000227121, ENSG00000233805, TFAM, RN7SKP196, PHYHIPL, FAM13C, AC026391.1, ANK3, AL592430.2, ENSG00000289834, MRPL35P2, ENSG00000228065, AL133551.1, HERC4, HNRNPH3, PBLD, SLC25A16, LOC101928994, FAM241B, COL13A1, TYSND1,
SGPL1, ENSG00000289738, PCBD1, LINC02622, LOC105378353, ECD, FAM149B1, MSS51, KAT6B, DUSP13B, ZNF503-AS1, ENSG00000236797, AL391421.1, RN7SL284P, POLR3A, ZMIZ1-AS1, ZMIZ1, ZCCHC24, SFTPA2, SFTPA1, TMEM254, ENSG00000230091, WAPL, WAPL-DT, AL157893.2,
MINPP1, MIR4678, ENSG00000286445, PTEN, FAS, ACTA2, ENSG00000275693, LIPA, HECTD2, FGFBP3, FGFBP3-AS1, BTAF1, ENSG00000105988, EXOC6, CEP55, RBP4, PLCE1, HELLS, BLNK, C10orf62, NKX2-3, ENTPD7, AL133353.1, ABCC2, ENSG00000231188,
HIF1AN, SLF2, AL138762.1, MRPL43, TWNK, ARMH3, LDB1, NOLC1, ELOVL3, AS3MT, CNNM2, LOC107984265, SFR1, MIR4482, ENSG00000228261, AL353740.1, MAPKAPK5P1, LOC105378482, NHLRC2, DCLRE1A, VWA2, ABLIM1, ENSG00000228169, FHIP2A, TRUB1,
ENO4, AL356419.1, FAM204A, LINC00867, SFXN4, GRK5, INPP5F, RN7SL846P, MCMBP, AL391425.1, ATE1, HTRA1, ENSG00000285955, ENSG00000286114, IKZF5, ACADSB, AL160290.1, NKX1-2, CTBP2, AL157888.1, MKI67, ENSG00000230098, JAKMIP3, MIR6743, AC136475.5,
PTDSS2, HRAS, RASSF7, LMNTD2, AP006621.2, PNPLA2, AP2A2, MIR7847, TSSC4, COX6CP18, NAP1L4, ART1, RHOG, RPS29P20, OR51F2, ENSG00000221031, ENSG00000285498, TRIM6-TRIM34, FHIP1B, CNGA4, APBB1, TPP1, ZNF214, NLRP14, LOC283299,
AC091053.2, WEE1, IRAG1, CTR9, USP47, ENSG00000254680, PARVA, AC009806.1, FAR1, ENSG00000254791, PSMA1, ENSG00000256206, AC009869.1, NUCB2, SERGEF, TSG101, ENSG00000289499, ZDHHC13, NAV2, ENSG00000270607, NAV2-AS3, MUC15, LIN7C, BDNF-AS, KIF18A,
METTL15, LINC02755, PRRG4, ENSG00000220204, ELF5, LDLRAD3, COMMD9, RAG1, TRAF6, ENSG00000280331, RNU6-365P, AC010768.2, MAPK8IP1, DGKZ, MDK, CKAP5, LRP4-AS1, CSTPP1, ARFGAP2, MADD, PSMC3, FNBP4, TRIM53CP, SLC43A1, YPEL4,
CLP1, ZDHHC5, MED19, TMX2, TMX2-CTNND1, CTNND1, ENSG00000255146, AP003557.2, FAM111A, OR5A2, OR10Y1P, STX3, ENSG00000270929, OOSP4B, MS4A15, MS4A10, TMEM132A, VWCE, DAGLA, LINC02733, EEF1DP8, SCGB1D2, AP003064.1, AP003064.2, MTA2,
ROM1, EML3, GANAB, WDR74, RNU2-2, PLAAT3, KCNK4, KCNK4-CATSPERZ, PRDX5, TRMT112, EHD1, ENSG00000270775, VPS51, ZNHIT2, AP003068.3, ENSG00000278952, SLC22A20P, DPF2, FRMD8, NEAT1, ENSG00000278050, ENSG00000278144, ENSG00000290061, SCYL1, SIPA1,
AP5B1, MUS81, PACS1, KLC2, LOC124902694, RAB1B, ENSG00000254762, MRPL11, BBS1, CTSF, CCS, CCDC87, RBM4, TOP6BL, PC, C11orf86, CARNS1, CORO1B, MIR6752, NDUFV1, NDUFV1-DT, FAM86C2P, NDUFS8, GLTC1, KMT5B,
LRP5, AP000879.2, KRTAP5-10, AP000867.5, FOLR1, INPPL1, LOC105369376, ENSG00000274664, RNU7-105P, AP002761.4, ENSG00000256347, PAAF1, COA4, DNAJB13, UCP2, AP003717.4, PGM2L1, AP001085.1, MIR548AL, RNF169, ENSG00000286943, NEU3, ARRB1, SERPINH1, TSKU,
ENSG00000255115, INTS4, RAB30-DT, CCDC90B, ENSG00000255234, ENSG00000255311, RNU6-560P, ENSG00000254699, EED, ENSG00000288809, ENSG00000254677, OSBPL9P3, SNORA18, SNORD5, MIR1304, SESN3, RNA5SP346, CNTN5, CEP126, CFAP300, AP000942.2, LOC102723838, ENSG00000276521, DCUN1D5, AP000766.1,
ENSG00000270969, EXPH5, ENSG00000287245, ENSG00000255093, AP002008.1, PPP2R1B, DIXDC1, TIMM8B, SDHD, ENSG00000255292, PTS, SIDT2, CEP164, AP000892.1, AP000757.2, FXYD2, CD3D, CXCR5, RN7SL688P, H2AX, C2CD2L, NECTIN1, ENSG00000254854, POU2F3, AP002762.3,
AP001970.1, ZNF202, ENSG00000290080, HEPACAM, LOC403312, CHEK1, ENSG00000288907, FOXRED1, SRPRA, LOC101929473, FLI1, KCNJ1, ENSG00000240121, ENSG00000255188, ZBTB44-DT, ZBTB44, VPS26B, NCAPD3, IQSEC3, SLC6A13, LINC00942, AC005343.1, FKBP4, ENSG00000256030, ITFG2-AS1,
FOXM1, RHNO1, ENSG00000234589, PARP11, ENSG00000256969, AKAP3, NDUFA9, ENSG00000255639, GALNT8, GAU1, AC006063.2, AC005906.2, NTF3, TNFRSF1A, GAPDH, NOP2, PIANP, LAG3, CDCA3, ENO2, EMG1, PHB2, ENSG00000290146, C1R, CLSTN3,
FOXJ2, FAM66C, FAM86FP, AC092745.5, A2ML1, ENSG00000256155, KLRC3, KLRC2, ENSG00000255641, KLRC1, LINC02366, ETV6, GPR19, GPRC5D-AS1, LOC105369668, RNU6-491P, ATF7IP, ENSG00000290040, PLBD1, PLBD1-AS1, MGST1, PIK3C2G, AEBP2, SPX, AC022509.3,
SSPN, SSPN-AS1, TM7SF3, C12orf71, ENSG00000288971, ENSG00000255951, ERGIC2, CAPRIN2, AC010198.1, ALG10B, CPNE8, MUC19, AC079600.3, TWF1, AC025253.2, LOC124902923, PFKM, ASB8, AC024257.5, ENSG00000257763, ARF3, ENSG00000272822, WNT10B, PRKAG1, LMBR1L,
TUBA1A, ENSG00000258104, AC008147.1, LARP4, SCN8A, NR4A1, KRT75, KRT6B, KRT5, ENSG00000257402, KRT78, SPRYD3, AAAS, TARBP2, AC023509.3, ATP5MC2, CALCOCO1, SCAT2, NFE2, OR6C70, BLOC1S1, ENSG00000258311, DGKA, SUOX, RPS26,
AC034102.3, RPL41, CS, ENSG00000257303, ENSG00000144785, CNPY2, STAT2, ENSG00000274823, SPRYD4, ATP5F1B, SNORD59A, NACA, PRIM1, SDR9C7, AC026120.3, LRP1, COXFA4L2, MBD6, DDIT3, PIP4K2C, TSFM, AC025576.2, LEMD3, AC026124.2, HMGA2-AS1,
TMBIM4, ENSG00000228144, HELB, LINC01479, RAP1B, ENSG00000289173, RAB3IP, CNOT2, PRANCR, KCNMB4, CAPS2, GLIPR1L2, ENSG00000257894, PPP1R12A, PPP1R12A-AS1, ENSG00000258215, LINC02392, ENSG00000257512, UBE2N, SOCS2, SOCS2-AS1, AC012464.2, LOC105369911, AC073655.2, ENSG00000287454,
ENSG00000276398, ENSG00000278802, PAFAH1B2P2, MIR3922, SLC41A2, APPL2, AC078874.1, ENSG00000257611, AC078929.1, RNA5SP371, PWP1, ALKBH2, UNG, KCTD10, MVK, MMAB, FAM222A, C12orf76, CUX2, SH2B3, MAPKAPK5, MAPKAPK5-AS1, ENSG00000292259, SDS, MIR4472-2,
ENSG00000290033, RFC5, AC026367.2, RPLP0, PXN-AS1, AC004263.1, CABP1, CCDC62, ENSG00000280138, ABCB9, PITPNM2, AC145423.2, TCTN2, AC068790.2, AC068790.5, ENSG00000278973, ENSG00000280444, ENSG00000279087, LINC00939, LINC02826, ENSG00000278866, ENSG00000279171, AC079949.3, ENSG00000256292, AC025252.1,
AC025160.1, AC117373.2, AC117373.1, ENSG00000280196, ENSG00000279650, RNA5SP378, AC137590.2, EP400P1, AC138466.3, ENSG00000280311, RNA5SP379, ZNF605, LOC124903064, ZNF26, ZNF84, ZNF84-DT, TPTE2-AS1, IFT88, LOC105370103, RPLP1P13, LOC124903135, TNFRSF19, SPATA13, ENSG00000273167, C1QTNF9,
RN7SL741P, RNY1P1, ENSG00000186184, SLC7A1, UBL3, LINC00385, ENSG00000279149, UBE2L5, ENSG00000231894, N4BP2L1, ENSG00000226968, LINC02343, LINC00457, SPART, CCNA1, LHFPL6, KBTBD6, KBTBD6-DT, KBTBD7, MTRF1, VWA8, VWA8-AS1, DNAJC15, AL512506.1, NRAD1,
ENSG00000226519, ENSG00000230731, ENSG00000225727, AL138963.4, LCP1, LINC00563, RUBCNL, SUCLA2-AS1, CDADC1, ENSG00000288743, TRIM13, RNASEH2B, ENSG00000233672, RPS4XP16, RNY1P6, CKAP2, CKAP2-DT, ENSG00000290856, SUGT1, SUGT1-DT, MIR759, DIAPH3-AS1, ENSG00000223815, TDRD3, MIR548X2,
DIS3, PIBF1, UCHL3, ENSG00000261553, RBM26, RBM26-AS1, MIR4500, AL354811.2, CLDN10, MBNL2, RAP2A, AL442067.3, DOCK9, UBAC2, UBAC2-AS1, TM9SF2, ENSG00000280734, PCCA, ENSG00000274605, TMTC4, NALCN-AS1, FGF14-IT1, FGF14-AS2, TPP2, AL138701.2,
NALF1, ENSG00000236053, AL162497.1, NAXD, NAXD-AS1, ANKRD10, MCF2L, ENSG00000235280, ENSG00000289354, F10-AS2, LINC00454, CCNB1IP1, TEP1, EGILA, SLC39A2, LOC101929718, ZNF219, LINC00641, RPGRIP1, TOX4, RAB2B, AL161747.2, TRAV33, TRAJ61, TRAJ52,
RBM23, ENSG00000237054, PSMB5, HOMEZ, ZFHX2, PCK2, EMC9, IRF9, TM9SF1, ENSG00000288820, ENSG00000260669, GMPR2, NEDD8, NEDD8-MDP1, RABGGTA, AL096870.6, AL096870.8, SDR39U1, ENSG00000258744, STXBP6, LINC02293, AP4S1, STRN3, AL355112.1, SPTSSA,
ENSG00000151327, SFTA3, PAX9, RNU6-1277P, LINC00639, MIA2, MIA2-AS1, ENSG00000286464, KLHL28, FKBP3, FANCM, ENSG00000270788, ENSG00000289531, L2HGDH, CDKL1, AL359397.1, LINC00640, RNU6-1291P, GNG2, PTGDR, ERO1A, PSMC6, STYX, LOC124903317, ENSG00000258469,
LINC00520, LOC102723670, PELI2, AL138995.1, LOC101927690, AP5M1, EXOC5, CCDC198, ARMH4, PSMA3, TIMM9, KIAA0586, DACT1, JKAMP, CCDC175, TRMT5, SLC38A6, SGPP1, MIR548H1, GPX2, FNTB, MAX, AL355076.2, ENSG00000258629, AL121820.2,
SRSF5, RPL7AP6, MED6, ENSG00000275630, SIPA1L1-AS1, ACOT6, PNMA1, COQ6, FAM161B, BBOF1, ENTPD5, AC013451.2, EIF2B2, ZC2HC1C, NEK9, AL049780.2, AF107885.2, IFT43, AF111169.3, TSHR, GTF2A1, GTF2A1-AS1, STON2, FOXN3, EFCAB11,
ENSG00000259053, DGLUCY, PPP4R3A, TRIP11, LGMN, ITPK1, LYSET, MOAP1, ENSG00000259066, CCDC197, OTUB2, ENSG00000289541, GLRX5, SNHG10, BDKRB1, AL137786.3, VRK1, LINC01550, CCNK, SETD3, RNU1-47P, EVL, ENSG00000258620, BEGAIN, ENSG00000200832,
SNORD114-3, SNORD114-9, SNORD114-13, SNORD114-23, SNORD114-26, AL355836.4, ENSG00000259374, EIF5, ENSG00000291313, MARK3, AL132712.1, ATP5MJ, SIVA1, ZBTB42, CEP170B, PLD4, AL512356.4, IGHD3-16, ENSG00000288730, AC023310.4, ENSG00000291002, SNRPN, ENSG00000214265, SNURF, AC021979.2,
TJP1, WHAMMP4, ARHGAP11B-DT, ARHGAP11B, ENSG00000259720, KLF13, TUBAP11, ANP32AP1, LINC01852, GPR176, BUB1B, ENSG00000279537, BAHD1, CHST14, DLL4, CHAC1, ITPKA, LTK, RPAP1, LOC105370791, JMJD7-PLA2G4B, JMJD7, AC020659.2, TMEM87A, GANC,
CAPN3, TTBK2, UBR1, SERINC4, HYPK, SPG11, B2M, PATL2, SORD, AC051619.7, COXFA4L3, DUT, DUT-AS1, ENSG00000259773, RPL32P30, MIR4713HG, TIPE3, MIR7973-1, MIR7973-2, TMOD2, LYSMD2, AC026770.1, ENSG00000259632, LEO1, MAPK6-DT,
MYO5C, CCPG1, PIERCE2, NEDD4, TEX9, MTCYBP23, LIPC, MIR2116, ENSG00000259558, USP3, CSNK1G1, OAZ2, SPG21, AC013553.4, RNU5A-1, HACD3, TIPIN, LCTL, ENSG00000259347, C15orf61, IQCH-AS1, ENSG00000260007, KIF23, KIF23-AS1, CT62,
NR2E3, MYO9A, SENP8, ENSG00000260173, LINC02259, LOXL1-AS1, STRA6, AC090826.2, ENSG00000277718, EDC3, COX5A, PTPN9, LOC101929408, TMEM266, ENSG00000290666, PSMA4, CTSH, CTXND1, ENSG00000277782, AC023034.1, ENSG00000289703, CPEB1-AS1, C15orf40, ENSG00000260608, ENSG00000288850,
ENSG00000259404, ENSG00000259609, ENSG00000291062, ENSG00000285667, AC012291.2, MIR7706, ENSG00000259375, LINC00052, AEN, ENSG00000260123, WDR93, PEX11A, MESP2, SEMA4B, ENSG00000275674, BLM, CRTC3-AS1, ENSG00000258542, CRAT37, ENSG00000289017, ENSG00000258611, AC103996.3, ENSG00000259340, ARRDC4, LOC124903587,
TTC23, AC015712.7, SNRPA1, SNRPA1-DT, FAM138E, DDX11L10, METTL26, MCRIP2, STUB1, ANTKMT, LMF1, AC009041.1, TPSG1, UBE2I, AC120498.9, UQCC4, TELO2, NME3, AC005606.1, PKD1, MIR3180-5, TRAF7, SNHG19, MLST8, DNASE1L2,
AC009065.1, ECI1, ABCA3, MIR6768, TEDC2-AS1, PRSS27, ZG16B, PAQR4, PKMYT1, AC004233.3, CREBBP, PAM16, MGRN1, NUDT16L1, ROGDI, ABAT, CARHSP1, CARHSP1-DT, HAPSTR1, NUBP1, ENSG00000289073, ENSG00000262703, TXNDC11, AC010654.1, AC130650.2,
MRTFB, PARN, AC136443.3, MIR3179-1, AC009152.6, ARL6IP1, ENSG00000260342, SYT17, ENSG00000259925, THUMPD1, ENSG00000258186, UQCRC2, AC092119.2, VWA3A, LOC105371129, CDR2, CDR2-DT, ENSG00000260905, HS3ST2, LOC107984851, USP31, UBFD1, EARS2, NDUFAB1, TNRC6A,
LCMT1, LCMT1-AS1, ZKSCAN2, ZKSCAN2-DT, KATNIP, GTF3C1, LOC124900376, NUPR1, AC145285.6, SPNS1, ENSG00000261067, PAGR1, TAOK2, HIRIP3, INO80E, LOC112694756, TBC1D10B, ZNF771, SEPHS2, ENSG00000278922, PRR14, MIR762HG, MIR4519, BCL7C, AC135048.2,
STX4, AC135050.5, ITGAX, DNAJA2, DNAJA2-DT, LINC02192, ABCC11, ACTG1P16, CYLD, CYLD-AS1, MIR3181, AC027688.2, LOC107984901, CHD9, RBL2, ENSG00000279030, AC009102.1, BBS2, MT2A, NUP93, CCL22, CX3CL1, DOK4, KATNB1, CFAP263,
ENSG00000260186, RNU4-58P, ENSG00000259844, TK2, CKLF, CKLF-CMTM1, PDP2, ENSG00000289415, PHAF1, B3GNT9, FBXL9P, TMEM208, LRRC36, ATP6V0D1, ATP6V0D1-DT, CENPT, RNU6-359P, DPEP2NB, DUS2, DDX28, PLA2G15, SLC7A6OS, PRMT7, AC009137.1, VPS4A,
PDF, NIP7, COG8, CYB5B, PDPR, CLEC18C, ENSG00000247228, COG4, SF3B3, ENSG00000221725, ENSG00000279591, PSMD7, PSMD7-DT, MLKL, ZNRF1, ENSG00000280152, AC009054.2, TMEM231, KARS1, ENSG00000166848, LOC101928230, DYNLRB2, ENSG00000259867, ATMIN, MPHOSPH6,
ENSG00000261029, RNA5SP432, AC040169.4, TAF1C, ATP2C2-AS1, MEAK7, AC025280.1, AC025280.3, AC018695.9, ZCCHC14, ZCCHC14-DT, SLC7A5, BANP, CDT1, ACSF3, CDH15, RNU6-430P, ENSG00000197912, RPL13, ENSG00000200084, ENSG00000198211, MC1R, RPH3AL, ENSG00000262294, AC015853.2,
TLCD3A, ENSG00000263017, MYO1C, SLC43A2, RILP, MIR212, MIR132, HIC1, ENSG00000279040, METTL16, PAFAH1B1, UBE2G1, MED11, AC091153.4, TM4SF5, ENO3, ZNF594, ZNF594-DT, LOC105371508, ALOX12P2, GABARAP, ENSG00000279641, NEURL4, TNK1, TMEM256,
ENSG00000262481, AC113189.1, ZBTB4, MPDU1, MPDU1-AS1, SHBG, FXR2, RPL29P2, CHD3, PER1, ENSG00000263620, KRABD2, RNF222, NDEL1, CFAP52, STX8, USP43, AC118755.2, AC005323.1, LINC00670, MIR1269B, LINC02093, CDRT8, TRIM16, ENSG00000233979,
ENSG00000227300, ENSG00000290978, AC104024.3, ENSG00000225442, AC055811.3, RASD1, MIEF2, EVPLL, TRIM16L, PRPSAP2, ENSG00000289213, ENSG00000262074, AC007952.6, ENSG00000227078, AC015726.1, LGALS9B, KRT16P3, RNU6-1178P, LINC01563, DHRS7B, NATD1, KCNJ12, IFT20, AC002094.4, ENSG00000279532,
NEK8, AC010761.5, AC024267.5, MYO18A, AC005562.1, ENSG00000248121, ENSG00000290395, AC127024.3, ENSG00000264538, MIR365BHG, UTP6, LNCMB1, MYO1D, MYO1D-DT, CCL2, NLE1, SLFN5, AC022916.1, MMP28, CCL3, PIGW, MYO19, MRM1, AATF, ENSG00000289110,
MIR4734, AC006449.6, MLLT6, AC006449.2, PCGF2, PSMB3, CWC25, MIR4727, RPL23, SNORA21, RDM1P5, MED1, PGAP3, ENSG00000264663, ORMDL3, GSDMA, PSMD3, CSF3, THRA, ENSG00000287644, SMARCE1, AC073508.3, KRT40, KRTAP3-1, KRTAP4-16,
KRT17, HAP1, ODAD4, NAGLU, ENSG00000266929, HMGB3P27, ATP5MGP7, TUBG2, WNK4, IFI35, TMEM106A, LOC124904137, ENSG00000279602, MEOX1, ENSG00000267604, PYY, NAGS, C1QL1, NMT1, ENSG00000233483, ENSG00000267278, ENSG00000264070, ENSG00000263503, AC217774.2, CRHR1,
KANSL1, MAPK8IP1P1, ENSG00000261575, ENSG00000291018, GOSR2, ENSG00000261886, ENSG00000262633, AC068234.3, NPEPPS, TBKBP1, PNPO, ENSG00000234494, NFE2L1, CBX1, HOXB9, ENSG00000244649, LINC03057, ENSG00000240995, NGFR, ENSG00000279036, SLC35B1, AC015795.1, COL1A1, LRRC59, RSAD1,
CACNA1G, ABCC3, AC005921.2, MBTD1, UTP18, RN7SKP14, LOC101927557, OR4D2, SEPTIN4-AS1, ENSG00000290039, RNU1-108P, RNU1-52P, SMG8, ENSG00000278863, ENSG00000267318, RNFT1, RNFT1-DT, ENSG00000267526, SCARNA20, USP32, SEPTIN7P12, LINC01999, MED13, AC005828.4, LIMD2,
GH2, SNORD104, SNHG25, SNORA50C, ENSG00000281311, ARHGAP27P1-BPTFP1-KPNA2P3, MIR6080, LRRC37A3, GNA13, PSMD12, WIPI1, KCNJ16, AC011990.1, SOX9, SOX9-AS1, TTYH2, MGC16275, LOC107985074, CDR2L, ATP5PD, KCTD2, SLC16A5, JPT1, GRB2, MIR3678,
TMEM94, CASKIN2, TSEN54, SMIM5, ITGB4, UNC13D, EXOC7, PRPSAP1, RHBDF2, AC015802.5, SNORD1B, SNORD1A, AC015802.1, LOC122455342, ST6GALNAC2, ENSG00000267168, TMC6, SCAT1, RNU6-638P, USP36, LGALS3BP, CBX8, AC100791.2, LINC01978, CARD14,
NPTX1, ENSG00000290024, ENSG00000280351, LMTK1, PVALEF, CEP131, HGS, ARL16, MCRIP1, P4HB, DUS1L, CSNK1D, TEX19, FN3KRP, ENSG00000263063, CLUL1, CBX3P2, EMILIN2, ENSG00000289061, MYL12B, MYL12-AS1, ENSG00000177337, L3MBTL4, ARHGAP28, NDUFV2,
PPP4R1, AP006219.2, AP001180.2, AP005264.4, AP005264.1, ENSG00000267199, AP005482.3, CEP76, PSMG2, SEH1L, CEP192, ENSG00000266969, AP002505.1, LDLRAD4-AS3, AP005131.2, ENSG00000267150, LINC01444, ROCK1, SNRPD1, ABHD3, AC091588.2, AC011731.1, TTC39C-AS1, LINC01915, AC090206.1,
CDH2, ENSG00000271238, DSC2, DSC1, DSG3, TRAPPC8, AC009831.1, NOL4, AC104985.1, MAPRE2, ZNF397, ZSCAN30, ZNF271P, AC011815.1, AC055840.1, SETBP1, ATP5F1A, ENSG00000286583, CTIF, C18orf32, AC100778.3, MIR1539, SNORD58A, LIPG, MBD1,
LINC01630, POLI, ENSG00000277324, CCDC68, FECH, PMAIP1, ENSG00000267153, RELCH, PIGN, PHLPP1, AKR1B10P2, CCDC102B, ENSG00000264845, RTTN, LOC105372180, ENSG00000278971, LINC02582, TIMM21, FBXO15, CYB5A, AC009704.3, ENSG00000266256, AC027575.2, LOC124904332, ENSG00000267287,
ENSG00000267409, TPGS1, ENSG00000266933, POLRMT, FGF22, PALM, ARID3A, GRIN3B, ABCA7, ENSG00000288704, AC005329.2, REEP6, PCSK4, TCF3, ONECUT3, KLF16, MKNK2, TIMM13, ENSG00000105694, ZNF556, GNA11, TBXA2R, CACTIN-AS1, AC004637.1, MATK,
DAPK3, SNORD37, PIAS4, SH3GL1, TICAM1, PLIN3, PTPRS, FUT6, GTF2F1, ENSG00000214347, MIR6790, DENND1C, ENSG00000269680, VAV1, ZNF557, MBD3L3, TRAPPC5, RPL21P129, EVI5L, ANGPTL4, MARCHF2, HNRNPM, MUC16, OR7G2, OR7E24,
MRPL4, ICAM1, KEAP1, MIR1238, RNU7-140P, SLC44A2, ILF3, ILF3-DT, SMARCA4, SPC24, KANK2, TSPAN16, AC011472.3, PLPPR2, SWSAP1, AC024575.1, ZNF627, ENSG00000289985, ZNF823, ZNF491, AC008543.5, ZNF69, ZNF763, ENSG00000213297, ZNF625,
ZNF442, DHPS, ENSG00000285589, SYCE2, MIR5695, GADD45GIP1, CC2D1A, PALM3, ENSG00000267147, ENSG00000266913, GIPC1, BRD4, ENSG00000269516, CYP4F8, AC093072.1, AC008894.1, HSH2D, AC008764.7, ENSG00000279748, USE1, BABAM1, ENSG00000269307, MRPL34, CCDC194, BST2,
BISPR, PGLS, PGLS-DT, FCHO1, MAST3, PIK3R2, ENSG00000268173, MIR3189, ENSG00000268938, ENSG00000266904, ZNF56P, ZNF486, ENSG00000279404, LINC00664, ENSG00000275201, ZNF254, AC092279.1, PDCD5, ENSG00000290058, RHPN2, AC008738.1, ENSG00000289378, ENSG00000277013, ENSG00000289539, ZNF181

Transcription factor: SMAD3 (SMAD family member 3)
